Gene list: SALL1
Species: Homo sapiens
Database: Harmonizome dataset ChEA Transcription Factor Targets
Description: spalt-like transcription factor 1. The protein encoded by this gene is a zinc finger transcriptional repressor and may be part of the NuRD histone deacetylase complex (HDAC). Defects in this gene are a cause of Townes-Brocks syndrome (TBS) as well as bronchio-oto-renal syndrome (BOR). Two transcript variants encoding different isoforms have been found for this gene. [provided by RefSeq, Jul 2008] (NCBI Entrez Gene Database, 6299)
Link: http://www.ncbi.nlm.nih.gov/gene/6299
Set type: transcription factor
Association: target gene-transcription factor associations from low-throughput or high-throughput transcription factor functional studies
Measurement: association by data aggregation

Genes (99):
ACBD4, AFTPH, AHCTF1, APPBP2, ARID5B, BNC1, BORA, CAAP1, CCDC66, CD36, CDCA7, CFL2, CHML, CMKLR2, CNTFR, COBL, COX18, DCBLD1, DDX17, DDX3X, DDX59, DGKA, DIAPH1, DNMT3L, DUSP12,
ECT2, EEF1A1, ELOVL6, EVX2, FBXL20, FBXO36, FGF2, GGPS1, GNB5, GRIA4, GSTP1, HMGN5, IDH1, INIP, KBTBD2, KDM4C, KLF6, KLHL7, KRI1, LRIG3, LRP6, MAP7D3, MIS18BP1, MME, MTNR1A,
MZT1, NFRKB, NNT, NPTX2, NUDCD1, NUP43, OMD, OPN3, PARP14, PHIP, PHTF1, PICALM, PIP4K2C, PPIP5K1, PRSS16, PRSS50, PTBP3, PYM1, RBM26, RBPMS, RESF1, REV3L, RTN1, RTN4, SATB2,
SCAI, SFTPD, SMC3, SMURF2, SOX5, SPSB2, TIMELESS, TIMM9, TLE4, TPPP3, TRIM24, TRIM33, TRIP12, WDFY2, WRAP53, YES1, ZBTB41, ZBTB8A, ZFP62, ZFP64, ZNF567, ZNF616, ZNF711, ZWINT
